Organism: Saccharomyces cerevisiae S288C
Source: Alliance of Genome Resources disease annotations
Evidence codes: IEA electronic annotation

Associated genes (5):
- ADE3 (trifunctional formate-tetrahydrofolate ligase/methenyltetrahydrofolate cyclohydrolase/methylenetetrahydrofolate dehydrogenase ADE3): implicated via orthology, IEA based on MTHFD1 (Hsa)
- MET12 (methylenetetrahydrofolate reductase (NAD(P)H) MET12): implicated via orthology, IEA based on MTHFR (Hsa)
- MET13 (methylenetetrahydrofolate reductase (NAD(P)H) MET13): implicated via orthology, IEA based on MTHFR (Hsa)
- MIS1 (trifunctional formate-tetrahydrofolate ligase/methenyltetrahydrofolate cyclohydrolase/methylenetetrahydrofolate dehydrogenase MIS1): implicated via orthology, IEA based on MTHFD1 (Hsa)
- PMT4 (dolichyl-phosphate-mannose-protein mannosyltransferase): implicated via orthology, IEA based on POMT1 (Hsa)

Further genes annotated to more specific terms (1):
- SAC7 (GTPase-activating protein SAC7)

Disease: cleft lip
An orofacial cleft that is characterized by a congenital defect in the upper lip where the maxillary prominence fails to merge with the merged medial nasal prominences.
Identifier: DOID:9296
Synonyms: cheiloschisis; Cleft Lips; Cleft lip with or without cleft palate; complete unilateral cleft lip; Harelip; hare lip
Parent terms: is a orofacial cleft; is a Mouth Abnormalities; is a lip disease
Child terms with annotated genes: EEC syndrome (1)
